COPII receptor activity
Homo sapiens, Gene Ontology annotations

Binding specifically to a substance (cargo) to deliver it to a COPII transport vesicle. Cargo receptors span a membrane (either the plasma membrane or a vesicle membrane), binding simultaneously to cargo molecules and coat adaptors, to efficiently recruit soluble proteins to nascent vesicles.

Identifier: GO:0097020
Parent terms: is a cargo receptor activity
Aspect: molecular function
Evidence codes: IBA biological aspect of ancestor; IDA direct assay; IEA electronic annotation

Genes annotated directly (2):
- SURF4 (surfeit 4): enables, IDA (occurs in endoplasmic reticulum exit site) PMID:33186557; IEA
- TEX261 (testis expressed 261): enables, IEA; IBA
